microRNA set: Ssh1 translocon complex (GO:0071261)
Species: Homo sapiens
Database: miEAA, GO Annotations indirect mature

microRNAs (2):
hsa-miR-1260b, hsa-miR-26b-5p
